ribonucleotide binding
Sus scrofa, Gene Ontology annotations

Binding to a ribonucleotide, any compound consisting of a ribonucleoside that is esterified with (ortho)phosphate or an oligophosphate at any hydroxyl group on the ribose moiety.

Identifier: GO:0032553
Parent terms: is a nucleotide binding; is a carbohydrate derivative binding
Child terms with annotated genes: FMN binding (15); purine ribonucleotide binding (1571); pyrimidine ribonucleotide binding (1)
Aspect: molecular function
Further genes annotated only to more specific terms: 1586
Evidence codes: IEA electronic annotation

Genes annotated directly (1):
- PRIM1 (DNA primase subunit 1): enables, IEA
